CLEC4G (Homo sapiens): relations recorded in curated interaction databases

CLEC4G interacts with APOA1 (IntAct/BioGRID) [PMID 18230642, 18624398]; APOH (IntAct/BioGRID) [PMID 18230642, 18624398]; ARL13B (IntAct/BioGRID) [PMID 32296183]; ARSA (IntAct/BioGRID) [PMID 18230642, 18624398]; ASGR1 (IntAct/BioGRID) [PMID 18230642, 18624398]; AZU1 (IntAct/BioGRID) [PMID 18230642, 18624398]; CAPN1 (IntAct/BioGRID) [PMID 18230642, 18624398]; CPLX4 (IntAct/BioGRID) [PMID 32296183]; CPN1 (IntAct/BioGRID) [PMID 18230642, 18624398]; EBAG9 (IntAct/BioGRID) [PMID 32296183]; EIF3I (IntAct/BioGRID) [PMID 18230642, 18624398]; EIF6 (IntAct/BioGRID) [PMID 18230642, 18624398]; FAM209A (IntAct/BioGRID) [PMID 32296183]; FBXO28 (BioGRID) [PMID 33961781]; FTL (IntAct/BioGRID) [PMID 18230642, 18624398]; GEM (BioGRID) [PMID 18624398]; IFI35 (IntAct/BioGRID) [PMID 18230642, 18624398]; LRRC4C (IntAct/BioGRID) [PMID 32296183]; MAP3K11 (IntAct/BioGRID) [PMID 18230642, 18624398]; MT-CO1 (IntAct/BioGRID) [PMID 18230642, 18624398]; NUP214 (IntAct/BioGRID) [PMID 18230642, 18624398]; PKLR (IntAct/BioGRID) [PMID 18230642, 18624398]; PRDX1 (IntAct/BioGRID) [PMID 18230642, 18624398]; PTPN5 (IntAct/BioGRID) [PMID 32296183]; RNF7 (IntAct) [PMID 18230642, 18624398].
CLEC4G interacts with RPSA (IntAct/BioGRID) [PMID 18230642, 18624398]; SHBG (IntAct/BioGRID) [PMID 18230642, 18624398]; SIGLEC12 (IntAct/BioGRID) [PMID 32296183]; TNFAIP3 (BioGRID) [PMID 34839354]; UNC45B (BioGRID) [PMID 33961781]; WBP2 (IntAct/BioGRID) [PMID 18230642, 18624398].